Organism: Canis lupus familiaris
Source: Gene Ontology annotations
Aspect: molecular function
Evidence codes: IEA electronic annotation

Genes annotated directly: enables, IEA (6):
DNPH1, NEIL1, NEIL2, UNG, A0A8I3PR69, NEIL3

Further genes annotated to more specific terms (19):
ADPRH, ADPRHL1, ADPRS, BST1, CD38, MACROD1, MACROD2, MBD4, MPG, MUTYH, NTHL1, OARD1, OGG1, PCNA, QNG1, SARM1, SIRAL1, SMUG1, TDG

GO term: hydrolase activity, hydrolyzing N-glycosyl compounds
Catalysis of the hydrolysis of any N-glycosyl bond.
Identifier: GO:0016799
Parent terms: is a hydrolase activity, acting on glycosyl bonds
Child terms with annotated genes: ADP-ribosylarginine-[protein] hydrolase activity (2); NAD+ nucleosidase activity (2); purine nucleosidase activity (1); DNA N-glycosylase activity (13); NAD+ nucleosidase activity, cyclic ADP-ribose generating (3); 5-hydroxymethyl-dUMP N-hydrolase activity (1); ADP-ribosylserine-[protein] hydrolase activity (1); ADP-ribosylglutamate-[protein] hydrolase activity (3)
